Organism: Drosophila melanogaster
Source: Alliance of Genome Resources disease annotations
Evidence codes: IEA electronic annotation

Associated genes (189):
- 5-HT1A: implicated via orthology, IEA based on HTR1B (Hsa); IEA based on HTR1B (Hsa), Htr1a (Rno)
- 5-HT1B: implicated via orthology, IEA based on HTR1B (Hsa), Htr1a (Rno); IEA based on HTR1B (Hsa)
- 5-HT2B (5-hydroxytryptamine (serotonin) receptor 2B): marker via orthology, IEA based on Htr2a (Rno) | implicated via orthology, IEA based on Htr2a (Rno), Htr2c (Rno)
- 5-HT7: implicated via orthology, IEA based on HTR7 (Hsa)
- aay: implicated, CEA (P{lacW}aay<S042314>) PMID:19951294
- AcCoAS (Acetyl Coenzyme A synthase): implicated, CEA (PBac{WH}AcCoAS<f03474>) PMID:19951294
- Akap200: implicated, CEA (P{TRiP.GLV21016}unspecified) PMID:29444420; CEA (P{UAS-Akap200.L}unspecified) PMID:29444420; CEA (P{GawB}Akap200<NP6271>) PMID:29444420; 4 more
- Akt: implicated, CEA (P{UAS-Akt.Exel}unspecified) PMID:21658589
- Aldh: implicated via orthology, IEA based on ALDH2 (Hsa)
- amn: implicated, CEA (amn<1>) PMID:9635429; CEA (amn<1>) PMID:36750369; CEA (P{PZ}amn<chpd>) PMID:9635429; 2 more
- amon: implicated via orthology, IEA based on egl-3 (Cel)
- Apc: marker via orthology, IEA based on APC2 (Hsa)
- Apc2: marker via orthology, IEA based on APC2 (Hsa)
- Appl: marker via orthology, IEA based on App (Rno)
- Arc42: implicated via orthology, IEA based on ACADS (Hsa)
- Arf6: implicated, CEA (P{EP}Arf6<EP2612>|P{GawB}Arf6<NP5226>) PMID:28607459; CEA (P{EP}Arf6<EP2612>) PMID:28607459
- aru: implicated, CEA (P{XP}aru<d08896>) PMID:21658589; CEA (P{GawB}aru<8.128>) PMID:21658589; CEA (P{UAS-aru.RNAi}unspecified) PMID:21658589
- Ask1: implicated via orthology, IEA based on nsy-1 (Cel)
- AstC-R2: marker via orthology, IEA based on Oprd1 (Rno), Oprk1 (Rno) | implicated via orthology, IEA based on OPRK1 (Hsa); IEA based on OPRD1 (Hsa), OPRK1 (Hsa), OPRM1 (Hsa), Oprd1 (Rno), Oprl1 (R
- Atpalpha: implicated via orthology, IEA based on eat-6 (Cel)
- Bap111: implicated via orthology, IEA based on swsn-3 (Cel)
- Bap170: implicated via orthology, IEA based on swsn-7 (Cel)
- Bap55: implicated via orthology, IEA based on swsn-6 (Cel)
- Bap60: implicated via orthology, IEA based on ham-3 (Cel), swsn-2.2 (Cel)
- BBS1: implicated via orthology, IEA based on bbs-1 (Cel)
- Brd7-9: implicated via orthology, IEA based on swsn-9 (Cel)
- brm: implicated via orthology, IEA based on swsn-4 (Cel)
- bsk: implicated via orthology, IEA based on Mapk8 (Rno), jnk-1 (Cel)
- Cat: marker via orthology, IEA based on Cat (Rno)
- CatB: marker via orthology, IEA based on Cat (Rno)
- Cbp53E (Calbindin 53E): marker via orthology, IEA based on Calb1 (Rno)
- ccb (central complex broad): implicated, CEA (ccb<ks145>) PMID:11086999
- Cdc5: implicated, CEA (P{TRiP.HMC04732}unspecified) PMID:32132098
- cex: implicated, CEA (cex<KS181>) PMID:11086999
- CG15537 (uncharacterized protein): implicated via orthology, IEA based on CRHBP (Hsa)
- CG4860: implicated via orthology, IEA based on ACADS (Hsa)
- CG5112: implicated via orthology, IEA based on Faah (Rno)
- CG5191: implicated via orthology, IEA based on Faah (Rno)
- CG7900: implicated via orthology, IEA based on Faah (Rno)
- CG7910 (uncharacterized protein): implicated via orthology, IEA based on Faah (Rno)
- CG8839: implicated via orthology, IEA based on Faah (Rno)
- CG8916: implicated via orthology, IEA based on GABRA2 (Hsa)
- Clic: implicated via orthology, IEA based on exc-4 (Cel)
- Clk: implicated via orthology, IEA based on CLOCK (Hsa)
- conv: marker via orthology, IEA based on TLR7 (Hsa), TLR8 (Hsa)
- CrebB (Cyclic-AMP response element binding protein B): implicated, CEA (P{dCREB-B-UAS}unspecified) PMID:36750369 | marker via orthology, IEA based on Creb1 (Rno) | implicated via orthology, IEA based on Creb1 (Rno)
- CtBP: implicated via orthology, IEA based on ctbp-1 (Cel)
- CtsL1: implicated, CEA (P{TRiP.HMS00725}unspecified) PMID:31286069; CEA (P{KK107765}unspecified) PMID:31286069
- Cyp12a4: marker via orthology, IEA based on CYP27B1 (Hsa)
- Cyp12a5: marker via orthology, IEA based on CYP27B1 (Hsa)
- Cyp12b2: marker via orthology, IEA based on CYP27B1 (Hsa)
- Cyp12c1: marker via orthology, IEA based on CYP27B1 (Hsa)
- Cyp12d1-d: marker via orthology, IEA based on CYP27B1 (Hsa)
- Cyp12d1-p: marker via orthology, IEA based on CYP27B1 (Hsa)
- Cyp12e1: marker via orthology, IEA based on CYP27B1 (Hsa)
- Cyp301a1 (Cytochrome P450 301a1): marker via orthology, IEA based on CYP27B1 (Hsa)
- Cyp303a1: marker via orthology, IEA based on CYP2E1 (Hsa), Cyp2e1 (Rno)
- Cyp304a1: marker via orthology, IEA based on Cyp2e1 (Rno)
- Cyp305a1: marker via orthology, IEA based on Cyp2e1 (Rno)
- Cyp49a1: marker via orthology, IEA based on CYP27B1 (Hsa)
- D: marker via orthology, IEA based on Sox2 (Rno)
- d4: implicated via orthology, IEA based on dpff-1 (Cel)
- Dcp-1: marker via orthology, IEA based on Casp3 (Rno)
- Decay: marker via orthology, IEA based on Casp3 (Rno)
- Dh44-R1 (Diuretic hormone 44 receptor 1): implicated via orthology, IEA based on CRHR1 (Hsa)
- Dh44-R2: implicated via orthology, IEA based on CRHR1 (Hsa)
- Dop1R1: implicated, CEA (P{TRiP.HMC02344}unspecified) PMID:33564023
- Dop1R2: implicated via orthology, IEA based on dop-4 (Cel)
- Dop2R: implicated, CEA (P{GD732}unspecified) PMID:30482693
- DopEcR: implicated, CEA (P{KK111211}unspecified) PMID:27098705; CEA (PBac{PB}DopEcR<c02142>) PMID:27098705; CEA (DopEcR<GAL4>) PMID:27098705; 1 more
- Drice: marker via orthology, IEA based on Casp3 (Rno)
- Dsp1: marker via orthology, IEA based on Hmgb1 (Rno); IEA based on HMGB1 (Hsa)
- e(y)3: implicated via orthology, IEA based on phf-10 (Cel)
- Eaat2 (Excitatory amino acid transporter 2): marker via orthology, IEA based on Slc1a2 (Rno)
- Efa6: implicated, CEA (PBac{PB}Efa6<c00953>|Efa6<KO1>) PMID:28607459; CEA (PBac{PB}Efa6<c00953>) PMID:28607459
- Egfr: implicated, CEA (P{UAS-Egfr.B}unspecified) PMID:19464045; CEA (P{GD1654}unspecified) PMID:19464045
- Ercc1: marker via orthology, IEA based on Ercc1 (Rno)
- Fas2: marker via orthology, IEA based on Ncam1 (Rno)
- Fdh: implicated via orthology, IEA based on Adh5 (Rno)
- Fmr1 (Fragile X messenger ribonucleoprotein 1): marker via orthology, IEA based on Fmr1 (Rno)
- Fpps: marker via orthology, IEA based on Fdps (Rno)
- frtz: implicated, CEA (P{TRiP.HMC03798}unspecified) PMID:37996473
- GABA-B-R2: implicated via orthology, IEA based on GABBR2 (Hsa)
- Gad1: implicated via orthology, IEA based on unc-25 (Cel)
- Gbs-70E: implicated, CEA (P{GT1}Gbs-70E<BG02516>) PMID:19951294
- glob1: marker via orthology, IEA based on MB (Hsa)
- GluRIA: marker via orthology, IEA based on Gria1 (Rno), Gria2 (Rno)
- GluRIB: marker via orthology, IEA based on Gria1 (Rno), Gria2 (Rno)
- Gprk2: implicated, CEA (TI{TI}Gprk2<KO>) PMID:32573992; CEA (P{KK109241}unspecified) PMID:32573992; CEA (Df(3R)Gprk2-del1|TI{TI}Gprk2<KO>) PMID:32573992; 1 more
- Grd: implicated via orthology, IEA based on GABRA2 (Hsa)
- GstO1: implicated, CEA (P{UAS-GstO1.K}unspecified) PMID:30347459; CEA (PBac{SAstopDsRed}LL04542) PMID:30347459; CEA (P{GD11995}unspecified) PMID:30347459
- hang: implicated, CEA (P{PZ}hang<AE10>) PMID:16094367
- HDAC1: implicated via orthology, IEA based on Hdac2 (Rno)
- homer: implicated, CEA (homer<R102>) PMID:17460067
- hppy: implicated, CEA (P{SUPor-P}hppy<KG05537>) PMID:19464045; CEA (P{UAS-hppy.RB}unspecified) PMID:19464045; CEA (P{GawB}hppy<17-51>) PMID:37996473; 2 more
- ics: implicated, CEA (P{GawB}ics<G4>) PMID:26170296; CEA (Df(2L)BSC147|P{GawB}ics<G4>) PMID:26170296; CEA (P{UAS-ics.RNAi.WIZ}unspecified) PMID:26170296
- inaC: implicated, CEA (P{UAS-PKCi.B}unspecified) PMID:18675322
- inaE: marker via orthology, IEA based on Dagla (Rno)
- Irk1: implicated via orthology, IEA based on KCNJ6 (Hsa)
- JMJD7: implicated, CEA (JMJD7<KO>) PMID:28940624
- Jwa (Jwa): implicated, CEA (P{UAS-Jwa.anti}unspecified) PMID:18503079
- kay (kayak): marker via orthology, IEA based on Fos (Rno)
- Kdm3: implicated, CEA (P{TRiP.HMS00775}unspecified) PMID:28940624; CEA (Kdm3<KO>) PMID:28940624
- Kdm4B: implicated, CEA (Kdm4B<KO>) PMID:28940624
- Kdm5: implicated, CEA (P{KK102745}unspecified) PMID:28940624; CEA (P{lacW}Kdm5<k06801>) PMID:28940624
- Ku80: implicated, CEA (P{TRiP.JF02790}unspecified) PMID:25035082
- Lcch3: implicated via orthology, IEA based on GABRB3 (Hsa)
- ldd: marker via orthology, IEA based on Abca1 (Rno)
- LRP1: marker via orthology, IEA based on Lrp1 (Rno)
- mAChR-A: marker via orthology, IEA based on Chrm5 (Rno)
- Mcm5: marker via orthology, IEA based on Mcm5 (Rno)
- mir-310: implicated, CEA (P{UAS-LUC-mir-310.T}unspecified) PMID:27845601
- mir-313: implicated, CEA (P{UAS-LUC-mir-310.mir-311.mir-312.mir-313.T}unspecified) PMID:27845601
- mir-6-1: implicated, CEA (P{UAS-LUC-mir-6-1.mir-6-2.mir-6-3.T}unspecified) PMID:27845601
- mir-6-2: implicated, CEA (P{UAS-LUC-mir-6-1.mir-6-2.mir-6-3.T}unspecified) PMID:27845601
- mir-6-3: implicated, CEA (P{UAS-LUC-mir-6-1.mir-6-2.mir-6-3.T}unspecified) PMID:27845601
- Mondo (mondo): implicated, CEA (P{TRiP.JF02400}unspecified) PMID:37996473
- mor: implicated via orthology, IEA based on swsn-1 (Cel)
- N: implicated, CEA (P{GD144}unspecified) PMID:30482693
- nAChRalpha1: implicated via orthology, IEA based on unc-63 (Cel); IEA based on CHRNA6 (Hsa)
- nAChRalpha2: implicated via orthology, IEA based on unc-63 (Cel)
- nAChRalpha3: implicated via orthology, IEA based on CHRNA6 (Hsa); IEA based on unc-63 (Cel)
- nAChRalpha4: implicated via orthology, IEA based on CHRNA6 (Hsa); IEA based on unc-63 (Cel)
- nAChRbeta2 (nicotinic Acetylcholine Receptor beta2): implicated via orthology, IEA based on CHRNA6 (Hsa); IEA based on unc-63 (Cel)
- Nct: marker via orthology, IEA based on Ncstn (Rno)
- ND-49: implicated via orthology, IEA based on gas-1 (Cel)
- ND-49L: implicated via orthology, IEA based on gas-1 (Cel)
- nej: implicated, CEA (nej<3>) PMID:28442993; CEA (P{hs-nej<+>}unspecified) PMID:28442993; CEA (nej<Q7>) PMID:28442993 | marker via orthology, IEA based on Crebbp (Rno), Ep300 (Rno)
- Nmdar1: implicated via orthology, IEA based on GRIN1 (Hsa)
- Nmdar2: marker via orthology, IEA based on Grin2a (Rno), Grin2b (Rno) | implicated via orthology, IEA based on GRIN2B (Hsa)
- NO66: implicated, CEA (NO66<KO>) PMID:28940624; CEA (P{KK107376}unspecified) PMID:28940624
- NPF: implicated, CEA (P{UAS-NPF.W}unspecified) PMID:15677721
- NPFR: implicated, CEA (P{UAS-NPFR.RNAi}unspecified) PMID:22422983 | marker via orthology, IEA based on Npy1r (Rno)
- osa: implicated via orthology, IEA based on let-526 (Cel)
- Pdk1: implicated, CEA (P{EP}EP837) PMID:21658589
- Pep: implicated, CEA (P{TRiP.HMS00738}unspecified) PMID:32132098
- per: marker via orthology, IEA based on Per1 (Rno), Per2 (Rno), Per3 (Rno)
- phtm: marker via orthology, IEA based on CYP2E1 (Hsa), Cyp2e1 (Rno)
- Pi3K92E: implicated, CEA (P{UAS-Pi3K92E.A2860C}unspecified) PMID:21658589; CEA (P{UAS-Pi3K92E.Exel}unspecified) PMID:21658589
- Pka-C1: implicated, CEA (P{UAS-Pka-C1.act.U}unspecified) PMID:29444420; CEA (P{UAS-Pka-C1.H}unspecified) PMID:29444420; CEA (Pka-C1<H2>) PMID:9635429; 1 more
- Pkc98E: implicated, CEA (P{UAS-Pkc98E.RNAi.U}unspecified) PMID:18675322
- polybromo: implicated via orthology, IEA based on pbrm-1 (Cel)
- Rab3: implicated via orthology, IEA based on rab-3 (Cel)
- Rab3-GEF: implicated via orthology, IEA based on aex-3 (Cel)
- Rac1: implicated, CEA (P{UAS-Rac1.DN.U}unspecified) PMID:17018286
- Rbfox1: implicated via orthology, IEA based on RBFOX1 (Hsa)
- Ref1: implicated, CEA (P{TRiP.HMS01301}unspecified) PMID:32132098
- rho: implicated, CEA (P{GAL4}rho<iks>) PMID:19464045
- RhoGAP18B: implicated, CEC (P{GawB}RhoGAP18B<1>) PMID:17018286; CEA (P{GawB}RhoGAP18B<1>) PMID:26366560; CEA (P{GawB}RhoGAP18B<NP1514>) PMID:17018286; 7 more
- rl: marker via orthology, IEA based on Mapk1 (Rno), Mapk3 (Rno)
- Rm62: implicated, CEA (P{TRiP.HMS00144}unspecified) PMID:32132098
- Rop: implicated via orthology, IEA based on unc-18 (Cel)
- RpL18A (Ribosomal protein L18A): marker via orthology, IEA based on Rpl18a (Rno)
- rsh: implicated, CEA (rsh<1>) PMID:36750369
- rut: implicated, CEA (Adcy1<rut-1>) PMID:9635429; CEA (P{lArB}Adcy1<rut-2080>) PMID:9635429; CEA (P{lArB}Adcy1<MB769>) PMID:9635429
- RyR: implicated, CEA (P{XP}RyR<d03686>) PMID:28226201; CEA (P{lacW}RyR<k04913>) PMID:28226201
- S: implicated, CEA (P{XP}S<d01624>) PMID:19464045
- sca: implicated, CEA (P{GD1965}unspecified) PMID:30482693
- sens: implicated via orthology, IEA based on pag-3 (Cel)
- SerT: implicated via orthology, IEA based on SLC6A4 (Hsa)
- Shmt: implicated, CEA (P{GawB}Shmt<NP6075>) PMID:19951294
- shps: implicated via orthology, IEA based on MAOA (Hsa)
- SiaT: marker via orthology, IEA based on ST6GAL1 (Hsa)
- Sirt1: implicated, CEA (P{TRiP.HMS00484}unspecified) PMID:36750369; CEA (Sirt1<2A-7-11>) PMID:19951294; CEA (Sirt1<2A-7-11>) PMID:36750369 | implicated via orthology, IEA based on sir-2.1 (Cel)
- SK: marker via orthology, IEA based on Kcnn2 (Rno)
- slo: implicated, CEA (P{hs-slo.B52H}unspecified) PMID:15569939; CEC (slo<4>) PMID:15569939; CEA (TI{UAS}slo<UAS-6b-L>) PMID:28442993; 1 more | implicated via orthology, IEA based on slo-1 (Cel)
- sNPF-R: implicated via orthology, IEA based on npr-1 (Cel)
- Sod1: marker via orthology, IEA based on Sod1 (Rno)
- Sod3: marker via orthology, IEA based on Sod1 (Rno)
- spi: implicated, CEA (P{UASp-spi.sec}unspecified) PMID:19464045
- SREBP: implicated via orthology, IEA based on sbp-1 (Cel) | marker via orthology, IEA based on Srebf2 (Rno)
- Srrm234: implicated, CEA (P{TRiP.HMC03678}unspecified) PMID:32132098
- ssh: implicated, CEA (P{UAS-ssh.N}unspecified) PMID:26366560
- Su(H): implicated, CEA (P{KK101550}unspecified) PMID:30482693
- tay: implicated, CEA (P{GawB}tay<NP0941>) PMID:21471458; CEA (P{UAS-tay.RNAi.U}unspecified) PMID:21471458; CEA (P{SUPor-P}tay<KG00195>) PMID:21471458
- Tbh (Tyramine beta hydroxylase): implicated via orthology, IEA based on DBH (Hsa) | implicated, CEA (Tbh<nM18>) PMID:11086999; CEA (Tbh<nM18>) PMID:16094367
- Tehao: marker via orthology, IEA based on TLR2 (Hsa), TLR4 (Hsa), TLR6 (Hsa), Tlr2 (Rno), Tlr4 (Rno); IEA based on TLR4 (Hsa)
- timeout: implicated via orthology, IEA based on TIMELESS (Hsa)
- Tl: marker via orthology, IEA based on TLR2 (Hsa), TLR4 (Hsa), TLR6 (Hsa), Tlr2 (Rno), Tlr4 (Rno); IEA based on TLR4 (Hsa)
- Toll-9: marker via orthology, IEA based on TLR2 (Hsa), TLR3 (Hsa), TLR6 (Hsa), Tlr2 (Rno)
- Tollo: marker via orthology, IEA based on Tlr4 (Rno)
- Trhn: marker via orthology, IEA based on TPH2 (Hsa), Tph2 (Rno) | implicated via orthology, IEA based on TPH1 (Hsa), TPH2 (Hsa), tph-1 (Cel)
- tsr: implicated, CEA (P{lacW}tsr<k05633>|P{GawB}RhoGAP18B<1>) PMID:26366560; CEA (tsr<N121>|P{GawB}RhoGAP18B<1>) PMID:26366560; CEA (P{UAS-tsr.S3A}unspecified) PMID:26366560
- unc-13: implicated, CEA (P{KK109346}unspecified) PMID:29911175; CEA (P{TRiP.JF02440}unspecified) PMID:29911175; CEA (P{ry11}unc-13<P84200>) PMID:23692447; 1 more
- unc79: implicated via orthology, IEA based on unc-79 (Cel)
- Utx: implicated, CEA (Utx<1>) PMID:28940624
- vap: implicated, CEA (vap<KS67>) PMID:11086999
- VGAT: implicated via orthology, IEA based on unc-47 (Cel)
- vn (vein): implicated via orthology, IEA based on NRG1 (Hsa)

Shown not to apply (2):
- Orco (Odorant receptor co-receptor): not implicated, CEA (TI{TI}Orco<1>) PMID:19951294
- Pkc53E (Protein C kinase 53E): not implicated, CEA (P{GD11984}unspecified) PMID:18675322

Disease: alcohol use disorder
A substance abuse that involves the recurring use of alcoholic beverages despite negative consequences.
Identifier: DOID:1574
Synonyms: alcohol abuse; chronic alcoholic intoxication; ethanol abuse
Parent terms: is a substance abuse; is a Alcohol-Related Disorders
